FGF2
Homo sapiens, Harmonizome dataset Pathway Commons Protein-Protein Interactions

fibroblast growth factor 2 (basic). The protein encoded by this gene is a member of the fibroblast growth factor (FGF) family. FGF family members bind heparin and possess broad mitogenic and angiogenic activities. This protein has been implicated in diverse biological processes, such as limb and nervous system development, wound healing, and tumor growth. The mRNA for this gene contains multiple polyadenylation sites, and is alternatively translated from non-AUG (CUG) and AUG initiation codons, resulting in five different isoforms with distinct properties. The CUG-initiated isoforms are localized in the nucleus and are responsible for the intracrine effect, whereas, the AUG-initiated form is mostly cytosolic and is responsible for the paracrine and autocrine effects of this FGF. [provided by RefSeq, Jul 2008] (NCBI Entrez Gene Database, 2247)

Link: http://www.ncbi.nlm.nih.gov/gene/2247
Set type: interacting protein
Association: protein-protein associations from low-throughput or high-throughput protein-protein interaction data
Measurement: association by data aggregation

Genes (179):
ABI1, ABI2, AKT1, AKT2, AKT3, ANOS1, API5, AXL, B2M, BAIAP2, BCR, BRK1, BTC, BTK, CASP1, CD19, CD247, CD28, CD3G, CD44, CD80, CD86, CDC37, CEP43, CEP57,
CNTRL, CPSF6, CRYAB, CSNK2A1, CSNK2A2, CSNK2B, CUX1, CXCL13, CYFIP2, EGF, EGFR, ERBB2, ERBB3, ERBB4, EREG, F11R, FCGR1A, FCGR2A, FCGR3A, FGF19, FGFBP1, FGFR1, FGFR1OP2, FGFR2, FGFR3,
FGFR4, FGFRL1, FRS2, FRS3, FYN, GAB1, GAB2, GNB1, GNB2, GNB3, GNB4, GNB5, GNG10, GNG11, GNG12, GNG13, GNG2, GNG3, GNG4, GNG5, GNG7, GNG8, GNGT1, GNGT2, GPC3,
GPC4, GRAP2, GRB2, HBEGF, HLA-E, HRAS, HSP90AA1, HSPG2, IGHG1, IGHG2, IGHG3, IGHG4, IGKC, IGKV1-5, IGKV4-1, IGLC1, IGLC2, IGLC3, IGLC6, IRS1, IRS2, ITGAV, ITGB3, ITK, KDR,
KIT, KITLG, KL, KLB, KLRC2, KLRD1, KLRK1, KRAS, LAT, LAT2, LCK, LCP2, LRRFIP1, MAPK1, MAPK3, MYO18A, NCKAP1, NRAS, NRG1, NRG2, NRG3, NRG4, NRP1, PDGFA, PDGFB,
PDGFRA, PDGFRB, PDPK1, PF4, PIK3AP1, PIK3CA, PIK3CB, PIK3CD, PIK3CG, PIK3R1, PIK3R2, PIK3R3, PIK3R5, PIK3R6, PIP5K1A, PIP5K1B, PIP5K1C, PLCG1, PLCG2, PRMT1, PTPN11, PTX3, RAC1, RHOA, RPL6,
RPS19, RPS6KA3, SDC1, SDC2, SDC3, SDC4, SH2D2A, SHC1, SOS1, SRC, SYK, TEC, THBS1, TRAT1, TREM2, TRIM24, TUBG1, TXK, TYROBP, UBC, VAV1, VAV2, VAV3, VEGFA, VTN,
WASF1, WASF2, WASF3, ZMYM2
